GO term: response to interleukin-9
Species: Canis lupus familiaris
Database: Gene Ontology annotations
Description: Any process that results in a change in state or activity of a cell or an organism (in terms of movement, secretion, enzyme production, gene expression, etc.) as a result of an interleukin-9 stimulus.
Identifier: GO:0071104
Synonyms: response to IL-9
Parent terms: is a response to cytokine
Child terms with annotated genes: cellular response to interleukin-9 (7)
Aspect: biological process
Evidence codes: IEA electronic annotation

Genes annotated directly (1):
- CITED1 (Cbp/p300 interacting transactivator with Glu/Asp rich carboxy-terminal domain 1): involved in, IEA

Further genes annotated to more specific terms (7):
IL2RG, IL9, IL9R, JAK1, JAK3, STAT3, STAT5A
